Organism: Mus musculus
Source: Mouse Genome Informatics, Mammalian Phenotype annotations of single-gene genotypes

Genes whose perturbation gives this phenotype (3):
- Hint2 (histidine triad nucleotide binding protein 2): Hint2<tm1.1Geno>/Hint2<tm1.1Geno> PMID:22961760
- Klf3 (Kruppel-like transcription factor 3 (basic)): Klf3<tm1Merc>/Klf3<tm1Merc> PMID:18391014
- Lipa (lipase A, lysosomal acid type): Lipa<tm1Hodu>/Lipa<tm1Hodu> PMID:11290820

Further genes annotated to more specific terms (40):
- a (nonagouti)
- Wrn (Werner syndrome RecQ like helicase)
- Coprs (coordinator of PRMT5, differentiation stimulator)
- Bscl2 (BSCL2 lipid droplet biogenesis associated, seipin)
- Cidec (cell death-inducing DFFA-like effector c)
- Prcp (prolylcarboxypeptidase (angiotensinase C))
- Slc27a5 (solute carrier family 27 (fatty acid transporter), member 5)
- Nos3 (nitric oxide synthase 3, endothelial cell)
- Pon3 (paraoxonase 3)
- Pparg (peroxisome proliferator activated receptor gamma)
- Nr1h4 (nuclear receptor subfamily 1, group H, member 4)
- Gpr61 (G protein-coupled receptor 61)
- Eif4ebp1 (eukaryotic translation initiation factor 4E binding protein 1)
- Npy6r (neuropeptide Y receptor Y6)
- Alkal2 (ALK and LTK ligand 2)
- Npr3 (natriuretic peptide receptor 3)
- Mstn (myostatin)
- Npffr2 (neuropeptide FF receptor 2)
- Plin1 (perilipin 1)
- Npy5r (neuropeptide Y receptor Y5)
- Rps6kb1 (ribosomal protein S6 kinase B1)
- Esr1 (estrogen receptor 1 (alpha))
- Gpam (glycerol-3-phosphate acyltransferase, mitochondrial)
- Pomc (pro-opiomelanocortin-alpha)
- Il1r1 (interleukin 1 receptor, type I)
- Ccny (cyclin Y)
- Esrra (estrogen related receptor, alpha)
- Arv1 (ARV1 homolog, fatty acid homeostasis modulator)
- Ppargc1a (peroxisome proliferative activated receptor, gamma, coactivator 1 alpha)
- Rcan2 (regulator of calcineurin 2)
- Kdm3a (lysine (K)-specific demethylase 3A)
- Asap1 (ArfGAP with SH3 domain, ankyrin repeat and PH domain1)
- Npy1r (neuropeptide Y receptor Y1)
- Ghr (growth hormone receptor)
- Gdf15 (growth differentiation factor 15)
- Slc30a5 (solute carrier family 30 (zinc transporter), member 5)
- Gng3 (guanine nucleotide binding protein (G protein), gamma 3)
- Gpr12 (G-protein coupled receptor 12)
- Adig (adipogenin)
- Plvap (plasmalemma vesicle associated protein)

Phenotype: abnormal retroperitoneal fat pad morphology
any structural anomaly of the encapsulated adipose tissue found on the dorsal side of the peritoneum
Identifier: MP:0005337
Synonyms: abnormal retroperitoneal fat depot morphology
Parent terms: is a abnormal abdominal fat pad morphology
Child terms with annotated genes: increased retroperitoneal fat pad weight (17); decreased retroperitoneal fat pad weight (25)
